very-long-chain fatty acyl-CoA oxidase activity
Mus musculus, Gene Ontology annotations

Catalysis of the reaction: a very-long-chain 2,3-saturated fatty acyl-CoA + O2 = a very-long-chain (2E)-enoyl-CoA + H2O2.

Identifier: GO:0044535
Synonyms: very long chain fatty-acyl-CoA oxidase activity; very-long-chain acyl-CoA oxidase activity; VLC fatty-acyl-CoA oxidase activity
Parent terms: is a acyl-CoA oxidase activity
Aspect: molecular function
Evidence codes: IEA electronic annotation

Genes annotated directly (2):
- Acox3 (acyl-Coenzyme A oxidase 3, pristanoyl): enables, IEA
- Acox1 (acyl-Coenzyme A oxidase 1, palmitoyl): enables, IEA
